Organism: Homo sapiens
Source: miEAA, GO Annotations indirect mature (part 1 of 2)

microRNAs (2552):
hsa-miR-6821-5p, hsa-miR-1247-5p, hsa-miR-515-5p, hsa-miR-8084, hsa-miR-4458, hsa-miR-1269a, hsa-miR-3184-5p, hsa-miR-3147, hsa-miR-154-3p, hsa-miR-3120-5p, hsa-miR-1233-5p, hsa-miR-4433b-5p, hsa-miR-1295a, hsa-miR-651-3p, hsa-miR-645, hsa-let-7i-5p, hsa-miR-378a-5p, hsa-miR-1288-3p, hsa-miR-4284, hsa-miR-4701-3p, hsa-miR-15a-5p, hsa-miR-4269, hsa-miR-3615, hsa-miR-572, hsa-miR-4513,
hsa-miR-4751, hsa-miR-1237-3p, hsa-miR-6803-3p, hsa-miR-9-3p, hsa-miR-192-3p, hsa-miR-4449, hsa-miR-424-5p, hsa-miR-6760-5p, hsa-miR-8055, hsa-miR-640, hsa-miR-1262, hsa-miR-338-3p, hsa-miR-490-3p, hsa-miR-6813-3p, hsa-miR-451b, hsa-miR-6838-3p, hsa-miR-605-3p, hsa-miR-6811-5p, hsa-miR-4799-3p, hsa-miR-4420, hsa-miR-8059, hsa-miR-891b, hsa-miR-454-5p, hsa-miR-4758-3p, hsa-let-7f-1-3p,
hsa-miR-2392, hsa-miR-99b-3p, hsa-miR-5188, hsa-miR-4326, hsa-miR-4709-5p, hsa-miR-4267, hsa-miR-26a-1-3p, hsa-miR-3940-3p, hsa-miR-4754, hsa-miR-363-5p, hsa-miR-6834-5p, hsa-miR-1306-5p, hsa-miR-425-5p, hsa-miR-450a-1-3p, hsa-miR-1278, hsa-miR-496, hsa-miR-8075, hsa-miR-6769a-3p, hsa-miR-487a-5p, hsa-miR-1208, hsa-miR-3917, hsa-miR-4804-3p, hsa-miR-1287-5p, hsa-miR-4294, hsa-miR-511-5p,
hsa-miR-30a-3p, hsa-miR-590-5p, hsa-miR-7705, hsa-miR-518e-3p, hsa-miR-3127-3p, hsa-miR-3194-5p, hsa-miR-4320, hsa-miR-3120-3p, hsa-miR-5195-5p, hsa-miR-4712-3p, hsa-miR-361-3p, hsa-miR-3140-5p, hsa-miR-503-5p, hsa-miR-3657, hsa-miR-4730, hsa-miR-5006-3p, hsa-miR-4705, hsa-miR-504-5p, hsa-miR-410-3p, hsa-miR-5690, hsa-miR-6728-5p, hsa-miR-502-5p, hsa-miR-5585-3p, hsa-miR-6760-3p, hsa-miR-3935,
hsa-miR-548j-3p, hsa-miR-516a-5p, hsa-miR-4744, hsa-miR-3924, hsa-miR-1302, hsa-miR-3912-5p, hsa-miR-2861, hsa-miR-744-5p, hsa-miR-3689d, hsa-miR-3679-3p, hsa-miR-2117, hsa-miR-6779-3p, hsa-miR-4798-3p, hsa-miR-6086, hsa-miR-520d-5p, hsa-miR-125b-1-3p, hsa-miR-1247-3p, hsa-miR-1207-5p, hsa-miR-4670-5p, hsa-miR-4739, hsa-miR-1277-5p, hsa-miR-3194-3p, hsa-miR-5586-5p, hsa-miR-3665, hsa-miR-4257,
hsa-miR-5089-3p, hsa-miR-4476, hsa-miR-2115-5p, hsa-miR-450a-2-3p, hsa-miR-148a-5p, hsa-miR-4800-5p, hsa-miR-1273h-5p, hsa-miR-6737-3p, hsa-miR-136-3p, hsa-miR-4774-3p, hsa-miR-4790-5p, hsa-miR-3151-3p, hsa-miR-3689f, hsa-miR-194-5p, hsa-miR-6880-3p, hsa-miR-6514-5p, hsa-miR-4699-3p, hsa-miR-205-3p, hsa-miR-6501-3p, hsa-miR-92a-3p, hsa-miR-4462, hsa-miR-499b-3p, hsa-miR-4794, hsa-miR-1251-5p, hsa-miR-4528,
hsa-miR-619-3p, hsa-miR-517-5p, hsa-miR-510-3p, hsa-miR-3158-5p, hsa-miR-522-3p, hsa-miR-4468, hsa-miR-548ay-3p, hsa-miR-1305, hsa-miR-4763-3p, hsa-miR-4773, hsa-miR-6743-5p, hsa-miR-4492, hsa-miR-143-5p, hsa-miR-28-5p, hsa-miR-6852-5p, hsa-miR-6881-3p, hsa-miR-664b-3p, hsa-miR-7845-5p, hsa-miR-766-5p, hsa-let-7d-3p, hsa-miR-4700-5p, hsa-miR-3198, hsa-miR-3689b-5p, hsa-miR-490-5p, hsa-miR-100-5p,
hsa-miR-374a-5p, hsa-miR-4797-5p, hsa-miR-4790-3p, hsa-miR-524-5p, hsa-miR-6739-3p, hsa-miR-4747-5p, hsa-miR-6855-3p, hsa-miR-7152-3p, hsa-miR-6819-3p, hsa-miR-7109-5p, hsa-miR-527, hsa-miR-4455, hsa-miR-548c-5p, hsa-miR-150-5p, hsa-miR-518a-5p, hsa-miR-497-5p, hsa-miR-607, hsa-miR-935, hsa-miR-6751-3p, hsa-miR-4451, hsa-miR-489-3p, hsa-miR-619-5p, hsa-miR-8063, hsa-miR-514b-5p, hsa-miR-8072,
hsa-miR-524-3p, hsa-miR-520e-3p, hsa-miR-1224-3p, hsa-miR-7111-3p, hsa-miR-526b-3p, hsa-miR-6780a-3p, hsa-miR-3652, hsa-miR-5000-3p, hsa-miR-4261, hsa-miR-130a-3p, hsa-miR-208a-5p, hsa-miR-3678-5p, hsa-miR-4740-5p, hsa-miR-5699-3p, hsa-miR-4755-5p, hsa-miR-338-5p, hsa-miR-5196-5p, hsa-miR-642b-3p, hsa-miR-3152-5p, hsa-miR-3662, hsa-miR-4695-5p, hsa-miR-1297, hsa-miR-126-5p, hsa-miR-5191, hsa-miR-665,
hsa-miR-3188, hsa-miR-3153, hsa-miR-33b-5p, hsa-miR-7114-5p, hsa-miR-3606-5p, hsa-miR-486-5p, hsa-miR-4477a, hsa-miR-4454, hsa-miR-4517, hsa-miR-941, hsa-miR-3689b-3p, hsa-miR-5683, hsa-miR-320c, hsa-miR-6514-3p, hsa-miR-378b, hsa-miR-5681b, hsa-miR-376c-5p, hsa-miR-3654, hsa-miR-6736-5p, hsa-miR-6890-5p, hsa-miR-377-3p, hsa-miR-6765-5p, hsa-miR-494-3p, hsa-miR-107, hsa-miR-6720-3p,
hsa-miR-6848-5p, hsa-miR-1285-5p, hsa-miR-5580-5p, hsa-miR-8088, hsa-miR-5707, hsa-miR-19a-3p, hsa-miR-6082, hsa-miR-6090, hsa-miR-5681a, hsa-miR-451a, hsa-miR-6771-5p, hsa-miR-448, hsa-miR-3908, hsa-miR-4330, hsa-miR-4682, hsa-miR-4741, hsa-miR-7975, hsa-miR-873-5p, hsa-miR-518f-5p, hsa-miR-6778-5p, hsa-miR-6783-5p, hsa-miR-548an, hsa-miR-1200, hsa-miR-7-2-3p, hsa-miR-3199,
hsa-miR-195-5p, hsa-miR-4738-3p, hsa-miR-934, hsa-miR-6799-5p, hsa-miR-6511a-5p, hsa-miR-3619-5p, hsa-miR-3614-3p, hsa-miR-761, hsa-miR-6774-3p, hsa-miR-603, hsa-miR-29b-1-5p, hsa-miR-1587, hsa-miR-6887-3p, hsa-miR-381-3p, hsa-miR-4258, hsa-miR-1343-5p, hsa-miR-668-3p, hsa-miR-130b-5p, hsa-miR-4728-5p, hsa-miR-5704, hsa-miR-3610, hsa-miR-5009-3p, hsa-miR-647, hsa-miR-6871-5p, hsa-miR-20b-5p,
hsa-miR-518b, hsa-miR-1272, hsa-miR-6878-3p, hsa-miR-25-3p, hsa-miR-4431, hsa-miR-559, hsa-miR-4639-3p, hsa-miR-4671-3p, hsa-miR-21-5p, hsa-miR-204-5p, hsa-miR-339-5p, hsa-miR-212-3p, hsa-miR-6782-5p, hsa-miR-339-3p, hsa-miR-6818-3p, hsa-miR-4637, hsa-miR-644a, hsa-miR-98-3p, hsa-miR-548g-5p, hsa-miR-30e-5p, hsa-miR-374c-5p, hsa-miR-4731-3p, hsa-miR-4270, hsa-miR-6820-3p, hsa-miR-1185-2-3p,
hsa-miR-4263, hsa-miR-3911, hsa-miR-4429, hsa-miR-299-3p, hsa-miR-10b-3p, hsa-miR-7155-5p, hsa-miR-548ag, hsa-miR-588, hsa-miR-580-3p, hsa-miR-513b-3p, hsa-miR-548ad-5p, hsa-miR-6811-3p, hsa-miR-514b-3p, hsa-miR-452-3p, hsa-miR-576-5p, hsa-miR-6083, hsa-miR-1469, hsa-miR-4772-5p, hsa-miR-1193, hsa-miR-525-3p, hsa-miR-4527, hsa-miR-6733-5p, hsa-miR-3141, hsa-miR-183-3p, hsa-miR-4310,
hsa-miR-218-1-3p, hsa-miR-370-3p, hsa-miR-6738-3p, hsa-miR-6730-5p, hsa-miR-3934-5p, hsa-miR-301a-3p, hsa-miR-376a-5p, hsa-miR-4507, hsa-miR-208a-3p, hsa-miR-4423-5p, hsa-miR-6503-5p, hsa-miR-150-3p, hsa-miR-6742-5p, hsa-miR-593-3p, hsa-miR-6829-3p, hsa-miR-5688, hsa-miR-4723-5p, hsa-miR-5700, hsa-miR-618, hsa-miR-548ak, hsa-miR-125b-2-3p, hsa-miR-34b-3p, hsa-miR-6077, hsa-miR-6753-5p, hsa-miR-8083,
hsa-miR-181d-3p, hsa-miR-5006-5p, hsa-miR-519d-5p, hsa-miR-670-5p, hsa-miR-3612, hsa-miR-760, hsa-miR-383-5p, hsa-miR-6883-5p, hsa-miR-4697-3p, hsa-miR-431-5p, hsa-miR-5706, hsa-miR-1199-5p, hsa-miR-5589-5p, hsa-miR-4439, hsa-miR-513c-5p, hsa-miR-325, hsa-miR-6789-3p, hsa-miR-128-1-5p, hsa-miR-1266-5p, hsa-miR-3942-3p, hsa-miR-940, hsa-miR-601, hsa-miR-6737-5p, hsa-miR-4796-5p, hsa-miR-5739,
hsa-miR-125a-3p, hsa-miR-3202, hsa-miR-3130-3p, hsa-miR-7843-3p, hsa-miR-4436a, hsa-miR-1225-5p, hsa-miR-1295b-3p, hsa-miR-1304-5p, hsa-miR-650, hsa-let-7a-2-3p, hsa-miR-7156-3p, hsa-miR-7848-3p, hsa-miR-5590-5p, hsa-miR-676-5p, hsa-miR-6729-3p, hsa-miR-1249-3p, hsa-miR-4715-3p, hsa-miR-3118, hsa-miR-5094, hsa-miR-711, hsa-miR-5689, hsa-miR-552-5p, hsa-miR-1293, hsa-miR-202-5p, hsa-miR-5680,
hsa-miR-4694-3p, hsa-miR-1273c, hsa-miR-302b-5p, hsa-miR-6868-3p, hsa-miR-450a-5p, hsa-miR-4506, hsa-miR-3151-5p, hsa-miR-4787-5p, hsa-miR-4633-3p, hsa-miR-1286, hsa-miR-4653-5p, hsa-miR-455-5p, hsa-miR-4695-3p, hsa-miR-3143, hsa-miR-526b-5p, hsa-miR-4717-5p, hsa-miR-4308, hsa-miR-6766-5p, hsa-miR-6508-5p, hsa-miR-548x-5p, hsa-miR-4255, hsa-miR-1268a, hsa-miR-3619-3p, hsa-miR-4649-5p, hsa-miR-142-3p,
hsa-miR-5002-5p, hsa-miR-6802-3p, hsa-miR-6856-5p, hsa-miR-1306-3p, hsa-miR-4671-5p, hsa-miR-548ac, hsa-miR-3686, hsa-miR-3677-5p, hsa-miR-6854-3p, hsa-miR-4645-5p, hsa-miR-769-3p, hsa-miR-3157-5p, hsa-miR-372-3p, hsa-miR-6795-5p, hsa-miR-4311, hsa-miR-2276-5p, hsa-miR-6754-3p, hsa-miR-4776-5p, hsa-miR-196b-3p, hsa-miR-6769b-3p, hsa-miR-7-5p, hsa-miR-4491, hsa-miR-30c-2-3p, hsa-miR-3176, hsa-miR-548aq-3p,
hsa-miR-337-5p, hsa-miR-4634, hsa-miR-6512-5p, hsa-miR-4478, hsa-miR-4302, hsa-miR-4518, hsa-miR-183-5p, hsa-miR-138-1-3p, hsa-miR-6857-5p, hsa-miR-1265, hsa-miR-4749-5p, hsa-miR-6846-3p, hsa-miR-548o-5p, hsa-miR-371a-5p, hsa-miR-4511, hsa-miR-4659b-5p, hsa-miR-4732-5p, hsa-miR-4757-3p, hsa-miR-7855-5p, hsa-miR-3190-3p, hsa-miR-4285, hsa-miR-504-3p, hsa-miR-205-5p, hsa-miR-580-5p, hsa-miR-6834-3p,
hsa-miR-188-5p, hsa-miR-1910-3p, hsa-miR-216b-5p, hsa-miR-320e, hsa-miR-6758-3p, hsa-miR-8073, hsa-miR-7106-3p, hsa-miR-433-5p, hsa-miR-4666a-3p, hsa-miR-3065-5p, hsa-miR-6507-3p, hsa-miR-4422, hsa-miR-3150a-3p, hsa-miR-98-5p, hsa-miR-8058, hsa-miR-6787-5p, hsa-miR-3134, hsa-miR-345-5p, hsa-miR-6863, hsa-miR-3683, hsa-miR-5001-3p, hsa-miR-19b-1-5p, hsa-miR-1229-3p, hsa-miR-4672, hsa-miR-500a-5p,
hsa-miR-4486, hsa-miR-586, hsa-miR-1251-3p, hsa-miR-210-5p, hsa-miR-6786-3p, hsa-miR-4662a-5p, hsa-miR-410-5p, hsa-miR-1250-3p, hsa-miR-4280, hsa-miR-6506-5p, hsa-miR-5193, hsa-miR-6888-3p, hsa-miR-5579-5p, hsa-miR-6753-3p, hsa-miR-3605-3p, hsa-miR-6868-5p, hsa-miR-937-3p, hsa-miR-3115, hsa-miR-101-5p, hsa-miR-3937, hsa-miR-196a-5p, hsa-miR-1205, hsa-miR-7851-3p, hsa-miR-103b, hsa-miR-5587-5p,
hsa-miR-521, hsa-miR-6806-5p, hsa-miR-548ar-3p, hsa-miR-708-5p, hsa-miR-4639-5p, hsa-miR-379-5p, hsa-miR-639, hsa-miR-6088, hsa-miR-3174, hsa-miR-323a-5p, hsa-miR-3145-5p, hsa-miR-8085, hsa-miR-4537, hsa-miR-204-3p, hsa-miR-302e, hsa-miR-6831-5p, hsa-miR-4759, hsa-miR-302d-5p, hsa-miR-550b-2-5p, hsa-miR-2681-3p, hsa-miR-1304-3p, hsa-miR-6850-5p, hsa-miR-3117-3p, hsa-miR-597-3p, hsa-miR-3121-3p,
hsa-miR-202-3p, hsa-miR-512-5p, hsa-miR-6789-5p, hsa-miR-485-3p, hsa-miR-1911-3p, hsa-miR-3156-3p, hsa-miR-4664-3p, hsa-miR-3162-5p, hsa-miR-6502-3p, hsa-miR-652-3p, hsa-miR-4487, hsa-miR-6788-3p, hsa-miR-518d-3p, hsa-miR-6768-3p, hsa-miR-4770, hsa-miR-548al, hsa-miR-4447, hsa-miR-296-5p, hsa-miR-1248, hsa-miR-762, hsa-miR-6764-5p, hsa-miR-6807-3p, hsa-miR-4693-5p, hsa-miR-4433a-3p, hsa-miR-599,
hsa-miR-10b-5p, hsa-miR-4499, hsa-miR-4784, hsa-miR-609, hsa-miR-638, hsa-miR-4324, hsa-miR-4463, hsa-miR-548am-5p, hsa-miR-15b-3p, hsa-miR-3157-3p, hsa-miR-4473, hsa-miR-5684, hsa-miR-373-3p, hsa-miR-7112-3p, hsa-miR-5582-3p, hsa-miR-6885-5p, hsa-let-7e-3p, hsa-miR-548v, hsa-miR-516b-3p, hsa-miR-6772-5p, hsa-miR-302b-3p, hsa-miR-196b-5p, hsa-miR-3617-5p, hsa-miR-29b-3p, hsa-miR-4760-5p,
hsa-miR-574-3p, hsa-miR-5010-3p, hsa-miR-6742-3p, hsa-miR-1468-5p, hsa-miR-4253, hsa-miR-3681-3p, hsa-miR-3167, hsa-miR-4426, hsa-miR-513a-5p, hsa-miR-2054, hsa-miR-3925-3p, hsa-miR-4714-5p, hsa-miR-6076, hsa-miR-1261, hsa-miR-181d-5p, hsa-miR-548ay-5p, hsa-miR-5584-3p, hsa-miR-3682-5p, hsa-miR-18a-3p, hsa-miR-324-3p, hsa-miR-4725-3p, hsa-miR-585-3p, hsa-miR-3117-5p, hsa-miR-611, hsa-miR-6810-3p,
hsa-miR-545-3p, hsa-miR-548e-3p, hsa-miR-548p, hsa-miR-501-3p, hsa-miR-509-3p, hsa-miR-6759-3p, hsa-miR-6732-5p, hsa-miR-6134, hsa-miR-4445-3p, hsa-miR-3667-3p, hsa-miR-6808-5p, hsa-miR-1185-5p, hsa-miR-222-3p, hsa-miR-5692b, hsa-miR-577, hsa-miR-8053, hsa-miR-758-5p, hsa-miR-6800-3p, hsa-miR-1179, hsa-miR-517b-3p, hsa-miR-4683, hsa-miR-4699-5p, hsa-miR-1285-3p, hsa-miR-6832-3p, hsa-miR-3618,
hsa-miR-3163, hsa-miR-5009-5p, hsa-miR-6815-3p, hsa-miR-34a-3p, hsa-miR-7162-3p, hsa-miR-4738-5p, hsa-miR-4748, hsa-miR-409-3p, hsa-miR-3939, hsa-miR-4272, hsa-miR-181a-5p, hsa-miR-4778-5p, hsa-miR-340-5p, hsa-miR-4785, hsa-miR-6131, hsa-miR-6736-3p, hsa-miR-520h, hsa-miR-3201, hsa-miR-3183, hsa-miR-4779, hsa-miR-6747-3p, hsa-miR-5687, hsa-miR-4467, hsa-miR-6891-5p, hsa-miR-4678,
hsa-miR-4733-3p, hsa-miR-1289, hsa-miR-30d-3p, hsa-miR-23b-5p, hsa-miR-8077, hsa-miR-4711-3p, hsa-miR-6860, hsa-miR-6783-3p, hsa-miR-3196, hsa-miR-187-3p, hsa-miR-4647, hsa-miR-6837-5p, hsa-miR-6746-5p, hsa-miR-4802-5p, hsa-miR-4650-3p, hsa-miR-6818-5p, hsa-miR-4505, hsa-miR-106b-5p, hsa-miR-518a-3p, hsa-miR-4797-3p, hsa-miR-219b-3p, hsa-miR-6809-5p, hsa-miR-431-3p, hsa-miR-7974, hsa-miR-3173-5p,
hsa-miR-181b-2-3p, hsa-miR-3679-5p, hsa-miR-7977, hsa-miR-570-5p, hsa-miR-215-3p, hsa-miR-1296-5p, hsa-miR-1298-3p, hsa-miR-4514, hsa-miR-3180-5p, hsa-miR-4725-5p, hsa-miR-4500, hsa-miR-381-5p, hsa-miR-6787-3p, hsa-miR-4789-3p, hsa-miR-4510, hsa-miR-6507-5p, hsa-miR-3178, hsa-miR-4724-3p, hsa-miR-4673, hsa-miR-933, hsa-miR-4676-5p, hsa-miR-568, hsa-miR-378e, hsa-miR-548ab, hsa-miR-6133,
hsa-miR-4658, hsa-miR-2467-3p, hsa-miR-374b-5p, hsa-miR-4677-5p, hsa-miR-4509, hsa-miR-30c-5p, hsa-miR-3185, hsa-miR-5047, hsa-miR-4793-5p, hsa-miR-5011-5p, hsa-miR-6741-5p, hsa-miR-4466, hsa-miR-2681-5p, hsa-miR-6848-3p, hsa-miR-4252, hsa-miR-4719, hsa-miR-296-3p, hsa-miR-581, hsa-miR-4777-5p, hsa-miR-3138, hsa-miR-6508-3p, hsa-miR-6842-5p, hsa-miR-374a-3p, hsa-miR-6873-5p, hsa-miR-3918,
hsa-miR-7157-3p, hsa-miR-6748-5p, hsa-miR-6821-3p, hsa-miR-6884-5p, hsa-miR-186-3p, hsa-miR-7157-5p, hsa-miR-6794-3p, hsa-miR-92a-1-5p, hsa-miR-5587-3p, hsa-miR-4777-3p, hsa-miR-4696, hsa-miR-770-5p, hsa-miR-4436b-3p, hsa-miR-6881-5p, hsa-miR-7976, hsa-miR-3177-3p, hsa-miR-4309, hsa-miR-378g, hsa-miR-574-5p, hsa-miR-655-3p, hsa-miR-3144-5p, hsa-miR-3689a-5p, hsa-miR-128-3p, hsa-miR-6806-3p, hsa-miR-520d-3p,
hsa-miR-3663-5p, hsa-miR-1322, hsa-miR-362-5p, hsa-miR-3158-3p, hsa-miR-6829-5p, hsa-miR-4495, hsa-let-7c-3p, hsa-miR-6511b-5p, hsa-miR-1260a, hsa-miR-122b-3p, hsa-miR-149-5p, hsa-miR-642a-5p, hsa-miR-5010-5p, hsa-miR-1324, hsa-miR-3129-3p, hsa-miR-466, hsa-miR-5194, hsa-miR-1183, hsa-miR-6516-5p, hsa-miR-1260b, hsa-miR-3688-5p, hsa-miR-3910, hsa-miR-6828-5p, hsa-miR-548ah-5p, hsa-miR-3136-5p,
hsa-miR-6879-3p, hsa-miR-219a-1-3p, hsa-miR-6728-3p, hsa-miR-4747-3p, hsa-miR-4668-3p, hsa-miR-4737, hsa-miR-2052, hsa-miR-548au-3p, hsa-miR-548o-3p, hsa-miR-425-3p, hsa-miR-3152-3p, hsa-miR-6763-5p, hsa-miR-491-3p, hsa-miR-6734-3p, hsa-miR-4674, hsa-miR-4470, hsa-miR-3690, hsa-miR-548t-3p, hsa-miR-5003-5p, hsa-miR-371b-5p, hsa-miR-4655-3p, hsa-miR-301a-5p, hsa-miR-6851-5p, hsa-miR-1976, hsa-miR-4762-3p,
hsa-miR-330-5p, hsa-miR-4300, hsa-miR-492, hsa-miR-4667-5p, hsa-miR-8052, hsa-miR-6871-3p, hsa-miR-302f, hsa-miR-6886-5p, hsa-miR-6824-5p, hsa-miR-1301-5p, hsa-miR-302a-5p, hsa-miR-2277-5p, hsa-miR-383-3p, hsa-miR-620, hsa-miR-342-5p, hsa-miR-718, hsa-miR-4534, hsa-miR-4657, hsa-miR-543, hsa-miR-7162-5p, hsa-miR-3621, hsa-miR-550a-3p, hsa-miR-4764-3p, hsa-miR-7158-5p, hsa-miR-3179,
hsa-miR-25-5p, hsa-miR-6777-5p, hsa-miR-550a-5p, hsa-miR-4268, hsa-miR-646, hsa-miR-7852-3p, hsa-miR-6861-3p, hsa-miR-569, hsa-miR-18a-5p, hsa-miR-4644, hsa-miR-6875-5p, hsa-miR-6782-3p, hsa-miR-4471, hsa-miR-5692a, hsa-miR-5695, hsa-miR-6790-5p, hsa-miR-6755-5p, hsa-miR-129-1-3p, hsa-miR-4502, hsa-miR-4283, hsa-miR-922, hsa-miR-8081, hsa-miR-4520-3p, hsa-miR-589-5p, hsa-miR-6767-3p,
hsa-miR-8086, hsa-miR-519c-3p, hsa-miR-649, hsa-miR-6870-3p, hsa-miR-629-3p, hsa-miR-4640-5p, hsa-miR-8057, hsa-miR-324-5p, hsa-miR-377-5p, hsa-miR-3145-3p, hsa-miR-3200-5p, hsa-miR-6130, hsa-miR-4521, hsa-miR-5187-5p, hsa-miR-3186-5p, hsa-miR-6792-5p, hsa-miR-3944-5p, hsa-miR-1827, hsa-miR-6784-3p, hsa-miR-6878-5p, hsa-miR-548h-3p, hsa-miR-4652-3p, hsa-miR-4519, hsa-miR-1914-5p, hsa-miR-3074-5p,
hsa-miR-33b-3p, hsa-miR-4664-5p, hsa-miR-7515, hsa-miR-5011-3p, hsa-miR-4638-3p, hsa-miR-5003-3p, hsa-miR-3648, hsa-miR-1-5p, hsa-miR-631, hsa-miR-411-3p, hsa-miR-6812-5p, hsa-miR-6744-3p, hsa-miR-4305, hsa-miR-4279, hsa-miR-1296-3p, hsa-miR-635, hsa-miR-4531, hsa-miR-125a-5p, hsa-miR-1197, hsa-miR-3175, hsa-miR-371a-3p, hsa-miR-4433a-5p, hsa-miR-342-3p, hsa-miR-6716-3p, hsa-miR-200c-3p,
hsa-miR-146b-5p, hsa-miR-6895-5p, hsa-miR-5682, hsa-miR-1236-3p, hsa-miR-548h-5p, hsa-miR-4632-3p, hsa-miR-4295, hsa-miR-7109-3p, hsa-miR-361-5p, hsa-miR-371b-3p, hsa-miR-378a-3p, hsa-miR-4772-3p, hsa-miR-548ba, hsa-miR-6750-3p, hsa-miR-510-5p, hsa-miR-4327, hsa-miR-301b-5p, hsa-miR-125b-5p, hsa-miR-6814-3p, hsa-miR-376b-3p, hsa-miR-1295b-5p, hsa-miR-6867-5p, hsa-miR-135a-5p, hsa-miR-670-3p, hsa-miR-6505-5p,
hsa-miR-1236-5p, hsa-miR-541-5p, hsa-miR-660-3p, hsa-miR-433-3p, hsa-miR-655-5p, hsa-miR-6845-5p, hsa-miR-4704-3p, hsa-miR-4312, hsa-miR-1303, hsa-miR-4750-3p, hsa-miR-512-3p, hsa-miR-6865-5p, hsa-miR-1299, hsa-miR-4796-3p, hsa-miR-200a-5p, hsa-miR-624-5p, hsa-miR-3666, hsa-miR-4297, hsa-miR-193a-5p, hsa-miR-4749-3p, hsa-miR-4803, hsa-miR-4713-3p, hsa-miR-7846-3p, hsa-miR-8089, hsa-miR-4703-3p,
hsa-miR-503-3p, hsa-miR-6732-3p, hsa-miR-3168, hsa-miR-3164, hsa-miR-8087, hsa-miR-384, hsa-miR-6776-3p, hsa-miR-1908-5p, hsa-miR-4536-3p, hsa-miR-4432, hsa-miR-554, hsa-miR-4296, hsa-miR-548u, hsa-miR-4659a-3p, hsa-miR-550b-3p, hsa-miR-6854-5p, hsa-miR-7155-3p, hsa-miR-2682-5p, hsa-let-7a-3p, hsa-miR-421, hsa-miR-6512-3p, hsa-miR-3692-5p, hsa-miR-3944-3p, hsa-miR-103a-2-5p, hsa-miR-8061,
hsa-miR-548bb-5p, hsa-miR-152-3p, hsa-miR-452-5p, hsa-miR-627-3p, hsa-miR-5694, hsa-miR-4708-3p, hsa-miR-27a-3p, hsa-miR-4529-3p, hsa-miR-602, hsa-miR-320a-3p, hsa-miR-182-3p, hsa-miR-1238-5p, hsa-miR-6791-3p, hsa-miR-873-3p, hsa-miR-3927-5p, hsa-miR-3692-3p, hsa-miR-2114-3p, hsa-miR-4742-3p, hsa-miR-200b-5p, hsa-miR-4428, hsa-miR-6859-5p, hsa-miR-211-5p, hsa-miR-5004-5p, hsa-miR-422a, hsa-miR-1243,
hsa-miR-6080, hsa-miR-4456, hsa-miR-3159, hsa-miR-4281, hsa-miR-4789-5p, hsa-miR-223-5p, hsa-miR-3921, hsa-miR-26a-2-3p, hsa-miR-4723-3p, hsa-miR-5692c, hsa-miR-6785-3p, hsa-miR-3146, hsa-miR-767-5p, hsa-miR-1271-3p, hsa-miR-6731-3p, hsa-miR-196a-3p, hsa-miR-4712-5p, hsa-miR-6769a-5p, hsa-miR-3150a-5p, hsa-miR-6817-3p, hsa-miR-198, hsa-miR-6716-5p, hsa-miR-6780b-3p, hsa-miR-4707-3p, hsa-miR-548aq-5p,
hsa-miR-4753-5p, hsa-miR-548ap-5p, hsa-miR-128-2-5p, hsa-miR-759, hsa-miR-3191-5p, hsa-miR-6870-5p, hsa-miR-6785-5p, hsa-miR-4508, hsa-miR-1909-5p, hsa-miR-629-5p, hsa-miR-5186, hsa-miR-4787-3p, hsa-miR-1283, hsa-miR-4778-3p, hsa-miR-105-5p, hsa-miR-382-3p, hsa-miR-4729, hsa-miR-4703-5p, hsa-miR-30c-1-3p, hsa-miR-2277-3p, hsa-miR-608, hsa-miR-4266, hsa-miR-130b-3p, hsa-let-7i-3p, hsa-miR-548ah-3p,
hsa-miR-7160-5p, hsa-miR-3144-3p, hsa-miR-5691, hsa-miR-1257, hsa-miR-200b-3p, hsa-miR-3622b-5p, hsa-miR-4525, hsa-miR-5002-3p, hsa-miR-3651, hsa-miR-3148, hsa-miR-920, hsa-miR-4743-5p, hsa-miR-548ad-3p, hsa-miR-2682-3p, hsa-miR-4653-3p, hsa-miR-135a-3p, hsa-miR-6805-5p, hsa-miR-892a, hsa-miR-6780b-5p, hsa-miR-6504-3p, hsa-miR-567, hsa-miR-3672, hsa-miR-323b-5p, hsa-miR-4539, hsa-miR-5092,
hsa-miR-642b-5p, hsa-miR-582-3p, hsa-miR-4666a-5p, hsa-miR-542-3p, hsa-miR-1224-5p, hsa-miR-548q, hsa-miR-6836-3p, hsa-miR-4764-5p, hsa-miR-525-5p, hsa-miR-146a-5p, hsa-miR-4648, hsa-miR-3914, hsa-miR-4734, hsa-miR-4740-3p, hsa-miR-6735-3p, hsa-miR-3177-5p, hsa-miR-548f-3p, hsa-miR-2115-3p, hsa-miR-5571-3p, hsa-miR-548n, hsa-miR-6073, hsa-miR-6893-3p, hsa-miR-507, hsa-miR-29c-5p, hsa-miR-3155b,
hsa-miR-5591-5p, hsa-miR-6874-3p, hsa-miR-548ap-3p, hsa-miR-4746-5p, hsa-miR-4685-3p, hsa-miR-4795-3p, hsa-miR-2053, hsa-miR-221-3p, hsa-miR-3646, hsa-miR-7160-3p, hsa-miR-24-1-5p, hsa-miR-5685, hsa-miR-4642, hsa-miR-206, hsa-miR-4802-3p, hsa-miR-497-3p, hsa-miR-141-5p, hsa-miR-630, hsa-miR-891a-3p, hsa-miR-4756-5p, hsa-miR-27b-5p, hsa-miR-6874-5p, hsa-miR-4675, hsa-miR-1228-3p, hsa-miR-1178-5p,
hsa-miR-6894-5p, hsa-miR-4667-3p, hsa-miR-4524b-5p, hsa-miR-505-5p, hsa-miR-1273h-3p, hsa-miR-3661, hsa-miR-1279, hsa-miR-6791-5p, hsa-miR-4780, hsa-miR-34b-5p, hsa-miR-614, hsa-miR-888-3p, hsa-miR-4497, hsa-miR-523-5p, hsa-miR-222-5p, hsa-miR-100-3p, hsa-miR-3925-5p, hsa-miR-6724-5p, hsa-miR-326, hsa-miR-6850-3p, hsa-miR-1252-3p, hsa-miR-22-5p, hsa-miR-548az-3p, hsa-miR-184, hsa-miR-4448,
hsa-miR-5197-3p, hsa-miR-133a-5p, hsa-miR-6740-5p, hsa-miR-4776-3p, hsa-miR-4698, hsa-miR-520g-5p, hsa-miR-664b-5p, hsa-miR-943, hsa-miR-1266-3p, hsa-miR-3180, hsa-miR-561-3p, hsa-miR-539-5p, hsa-miR-4321, hsa-miR-449b-5p, hsa-miR-3154, hsa-miR-126-3p, hsa-miR-153-3p, hsa-miR-5187-3p, hsa-miR-216a-5p, hsa-miR-4474-3p, hsa-miR-4636, hsa-miR-4452, hsa-miR-3915, hsa-miR-6849-3p, hsa-miR-628-3p,
hsa-miR-375-3p, hsa-miR-335-3p, hsa-miR-556-5p, hsa-miR-4423-3p, hsa-miR-6717-5p, hsa-miR-4655-5p, hsa-miR-3192-3p, hsa-miR-939-5p, hsa-miR-6803-5p, hsa-miR-891a-5p, hsa-miR-4687-3p, hsa-miR-4676-3p, hsa-miR-5705, hsa-miR-21-3p, hsa-miR-374c-3p, hsa-miR-6853-3p, hsa-miR-6884-3p, hsa-miR-6125, hsa-miR-154-5p, hsa-miR-3680-5p, hsa-miR-7114-3p, hsa-miR-487a-3p, hsa-miR-8068, hsa-miR-4633-5p, hsa-miR-6078,
hsa-miR-4733-5p, hsa-miR-23a-3p, hsa-miR-4262, hsa-miR-3135b, hsa-miR-875-3p, hsa-miR-3649, hsa-miR-3660, hsa-miR-6798-3p, hsa-miR-4445-5p, hsa-miR-26a-5p, hsa-miR-656-5p, hsa-miR-615-5p, hsa-miR-9500, hsa-miR-3133, hsa-miR-8066, hsa-miR-4275, hsa-miR-885-3p, hsa-miR-6872-3p, hsa-miR-6726-3p, hsa-miR-23a-5p, hsa-miR-3606-3p, hsa-miR-302d-3p, hsa-miR-4649-3p, hsa-miR-6746-3p, hsa-miR-3691-5p,
hsa-miR-4752, hsa-miR-4442, hsa-miR-885-5p, hsa-miR-9-5p, hsa-miR-6876-3p, hsa-miR-6887-5p, hsa-miR-3622b-3p, hsa-miR-219a-2-3p, hsa-miR-4691-3p, hsa-miR-367-3p, hsa-miR-6743-3p, hsa-miR-6127, hsa-miR-6841-5p, hsa-miR-579-3p, hsa-miR-5088-5p, hsa-miR-7161-5p, hsa-miR-185-5p, hsa-miR-548av-5p, hsa-miR-8071, hsa-miR-7156-5p, hsa-miR-199a-5p, hsa-miR-1233-3p, hsa-miR-23b-3p, hsa-miR-1206, hsa-miR-409-5p

microRNA set: cytoplasm (GO:0005737)
